PMC7505844-41467 2020 18513 MOESM7 ESM.xlsx-e ZNF683 CD8 SF Vs CD8 SF-Gene ZNF683
Homo sapiens, Enrichr library Rummagene transcription factors

Study: PMC7505844
Set type: gene sets mined from supplementary tables of open-access papers
Resource: https://rummagene.com/

Genes (51):
- S100A4 (S100 calcium binding protein A4)
- KLRC4 (killer cell lectin like receptor C4)
- GZMH (granzyme H)
- S100A6 (S100 calcium binding protein A6)
- XCL1 (X-C motif chemokine ligand 1)
- TRAT1 (T cell receptor associated transmembrane adaptor 1)
- JAML (junction adhesion molecule like)
- CD63 (CD63 molecule)
- KLRD1 (killer cell lectin like receptor D1)
- IFITM3 (interferon induced transmembrane protein 3)
- HLA-DQA1 (major histocompatibility complex, class II, DQ alpha 1)
- LGALS3 (galectin 3)
- IFITM2 (interferon induced transmembrane protein 2)
- ITGA1 (integrin subunit alpha 1)
- CXCR6 (C-X-C motif chemokine receptor 6)
- SELL (selectin L)
- CCR7 (C-C motif chemokine receptor 7)
- RORA (RAR related orphan receptor A)
- CD226 (CD226 molecule)
- CAPG (capping actin protein, gelsolin like)
- HLA-DRB5 (major histocompatibility complex, class II, DR beta 5)
- CLIC3 (CLIC family member 3)
- FOS (Fos proto-oncogene, AP-1 transcription factor subunit)
- CD2 (CD2 molecule)
- HOPX (HOP homeobox)
- KLRB1 (killer cell lectin like receptor B1)
- PASK (PAS domain containing serine/threonine kinase)
- HLA-DRB4 (major histocompatibility complex, class II, DR beta 4)
- HLA-DRB1 (major histocompatibility complex, class II, DR beta 1)
- GZMK (granzyme K)
- RBPJ (recombination signal binding protein for immunoglobulin kappa J region)
- PRF1 (perforin 1)
- ITM2C (integral membrane protein 2C)
- SH3BGRL3 (SH3 domain binding glutamate rich protein like 3)
- LGALS1 (galectin 1)
- KLRC1 (killer cell lectin like receptor C1)
- CD52 (CD52 molecule)
- JUN (Jun proto-oncogene, AP-1 transcription factor subunit)
- ZNF683 (zinc finger protein 683)
- HLA-DRA (major histocompatibility complex, class II, DR alpha)
- TIMP1 (TIMP metallopeptidase inhibitor 1)
- GLIPR1 (GLI pathogenesis related 1)
- GZMB (granzyme B)
- HLA-DRB3 (major histocompatibility complex, class II, DR beta 3)
- CMC1 (C-X9-C motif containing 1)
- GPR25 (G protein-coupled receptor 25)
- PLEK (pleckstrin)
- XCL2 (X-C motif chemokine ligand 2)
- CD74 (CD74 molecule)
- HLA-DQA2 (major histocompatibility complex, class II, DQ alpha 2)
- CCL5 (C-C motif chemokine ligand 5)
